# TRAPP complex (GO:0030008)

Organism: Mus musculus
Source: miEAA, GO Annotations indirect mature

microRNAs (10):
- mmu-miR-1247-5p
- mmu-miR-19b-3p
- mmu-miR-223-3p
- mmu-miR-24-3p
- mmu-miR-3084-3p
- mmu-miR-3110-5p
- mmu-miR-329-3p
- mmu-miR-331-3p
- mmu-miR-340-5p
- mmu-miR-362-3p
